# larval multidendritic class I neuron

Organism: Drosophila melanogaster
Source: FlyBase phenotype annotations (phenotypic class, or the anatomical structure affected)

Larval dendritic arborizing neuron that has smooth and relatively simple dendrites, with few side branches or varicosities (Grueber et al., 2002). These neurons tend to have a long, dorsally directed primary dendrite which branches repeatedly along its length into antero-posteriorly oriented secondary dendrites (Grueber et al., 2002).

Genes whose perturbation gives this phenotype (10):
- dar1 (dendritic arbor reduction 1): dar1<3010> (somatic clone) PMID:26490864; dar1<3232> (somatic clone) PMID:26490864
- Dscam1 (Down syndrome cell adhesion molecule 1): Dscam1<21> (larval stage) PMID:19794492; Dscam1<23> (larval stage) PMID:19794492
- fs(1)h (female sterile (1) homeotic): fs(1)h<1112> (somatic clone, third instar larval stage) PMID:25184680
- Khc (Kinesin heavy chain): Khc<KO.mutA> (third instar larval stage) PMID:27512046
- mei-41 (meiotic 41): mei-41<29D> (conditional) PMID:34158506
- Nmnat (Nicotinamide mononucleotide adenylyltransferase): Nmnat<Δ4790-2> (somatic clone) PMID:21596138
- Piezo (piezo): Piezo<KO> (conditional) PMID:34158506
- Rop (Ras opposite): Rop<G27> (embryonic stage) PMID:26483382
- Sema2b (Semaphorin 2b): Sema2b<f02042> (third instar larval stage) PMID:26853303
- sw (short wing): sw<1> (temperature conditional) PMID:26490864

Further genes annotated to more specific terms (30):
ab, Abl, Adf1, AP-2alpha, atl, Cul1, cv-c, ena, gammaTub23C, heca, Jra, lola, mir-124, mir-9a, N, Nrg, pnr, prel, sens, shrb, sna, Sod1, spas, stan, TBPH,
ttk, Ube3a, wor, Yif1, Yip1d1

Identifier: FBbt:00007272
Synonyms: class I dendritic arborising neuron; class I dendritic arborizing neuron; da class I; larval C1da
Parent terms: is a dendritic arborizing neuron; is a larval multidendritic neuron
Child terms with annotated genes: larval dorsal multidendritic neuron ddaD (12); larval dorsal multidendritic neuron ddaE (30); abdominal posterior ventral multidendritic neuron vdap (2)
